# EPHA4

Organism: Homo sapiens
Source: miEAA, NPInter mature

microRNAs (184):
hsa-miR-493-3p, hsa-miR-193a-3p, hsa-miR-4275, hsa-miR-300, hsa-miR-4262, hsa-miR-10b-3p, hsa-miR-4500, hsa-miR-151a-3p, hsa-miR-548d-3p, hsa-miR-361-3p, hsa-miR-1304-5p, hsa-miR-629-3p, hsa-miR-4458, hsa-miR-152-3p, hsa-miR-505-3p, hsa-miR-449a, hsa-miR-302a-3p, hsa-miR-302c-3p, hsa-miR-765, hsa-miR-219a-1-3p, hsa-miR-185-3p, hsa-miR-18a-3p, hsa-miR-130b-3p, hsa-miR-181d-5p, hsa-miR-519b-3p,
hsa-miR-1305, hsa-miR-625-3p, hsa-miR-513a-3p, hsa-miR-3123, hsa-miR-93-3p, hsa-miR-26a-1-3p, hsa-miR-1909-3p, hsa-miR-205-3p, hsa-miR-622, hsa-miR-4306, hsa-miR-548c-3p, hsa-miR-548j-5p, hsa-miR-302d-3p, hsa-miR-199b-3p, hsa-miR-4255, hsa-miR-520b-3p, hsa-miR-1272, hsa-miR-301a-3p, hsa-miR-19b-1-5p, hsa-miR-26a-2-3p, hsa-miR-543, hsa-miR-4277, hsa-miR-17-3p, hsa-miR-454-3p, hsa-miR-181a-3p,
hsa-miR-655-3p, hsa-miR-222-3p, hsa-miR-208b-3p, hsa-miR-548t-5p, hsa-miR-331-3p, hsa-miR-519c-3p, hsa-miR-3065-3p, hsa-miR-2116-3p, hsa-miR-1294, hsa-miR-30d-3p, hsa-miR-3126-3p, hsa-miR-520d-3p, hsa-miR-1228-3p, hsa-miR-559, hsa-miR-22-3p, hsa-miR-1231, hsa-miR-373-3p, hsa-miR-1278, hsa-miR-140-3p, hsa-miR-30c-1-3p, hsa-miR-223-3p, hsa-miR-548n, hsa-miR-202-3p, hsa-miR-125b-2-3p, hsa-miR-579-3p,
hsa-miR-34b-3p, hsa-miR-4328, hsa-miR-302b-3p, hsa-miR-181b-5p, hsa-miR-335-3p, hsa-miR-1257, hsa-miR-520g-3p, hsa-miR-101-3p, hsa-miR-1255b-5p, hsa-miR-106a-3p, hsa-miR-30b-3p, hsa-miR-1827, hsa-miR-18b-3p, hsa-miR-759, hsa-miR-181c-3p, hsa-miR-520a-3p, hsa-miR-520c-3p, hsa-miR-449b-3p, hsa-miR-4295, hsa-miR-24-2-5p, hsa-miR-548o-3p, hsa-miR-548i, hsa-miR-526b-3p, hsa-miR-498-5p, hsa-miR-9-5p,
hsa-miR-548b-3p, hsa-miR-1255a, hsa-miR-4270, hsa-miR-582-3p, hsa-miR-342-3p, hsa-miR-190b-5p, hsa-miR-98-5p, hsa-miR-892b, hsa-miR-19b-2-5p, hsa-miR-130a-3p, hsa-miR-432-3p, hsa-miR-517b-3p, hsa-miR-490-3p, hsa-miR-888-3p, hsa-miR-34a-3p, hsa-miR-323b-3p, hsa-miR-150-3p, hsa-miR-548h-5p, hsa-miR-767-3p, hsa-miR-600, hsa-miR-1226-3p, hsa-miR-374c-5p, hsa-miR-105-3p, hsa-miR-199a-3p, hsa-miR-149-3p,
hsa-miR-573, hsa-miR-449c-3p, hsa-miR-34c-3p, hsa-miR-106b-3p, hsa-miR-519a-3p, hsa-miR-148b-3p, hsa-miR-2278, hsa-miR-19a-3p, hsa-miR-148a-3p, hsa-miR-7-2-3p, hsa-miR-607, hsa-miR-301b-3p, hsa-miR-664a-3p, hsa-miR-518c-3p, hsa-miR-145-3p, hsa-miR-127-3p, hsa-miR-1299, hsa-miR-218-2-3p, hsa-miR-3134, hsa-miR-4311, hsa-miR-634, hsa-miR-143-3p, hsa-miR-3141, hsa-miR-409-5p, hsa-miR-193b-3p,
hsa-miR-4299, hsa-miR-4257, hsa-miR-2052, hsa-miR-520h, hsa-miR-30a-3p, hsa-miR-20a-3p, hsa-miR-372-3p, hsa-miR-512-3p, hsa-miR-1323, hsa-miR-545-3p, hsa-miR-519d-3p, hsa-miR-20b-3p, hsa-miR-4251, hsa-miR-338-3p, hsa-miR-548a-5p, hsa-miR-302e, hsa-miR-4323, hsa-miR-30e-3p, hsa-miR-3168, hsa-miR-548w, hsa-miR-520e-3p, hsa-miR-770-5p, hsa-miR-5195-3p, hsa-miR-548k, hsa-miR-381-3p,
hsa-miR-516b-3p, hsa-miR-875-3p, hsa-miR-190a-5p, hsa-miR-550a-5p, hsa-miR-1246, hsa-miR-138-2-3p, hsa-miR-4280, hsa-miR-208a-3p, hsa-miR-466
